Brca2 (BRCA2, DNA repair associated)
Drosophila melanogaster, TFLink, small- and large-scale evidence

Targets (867):
14-3-3epsilon, 14-3-3zeta, 18w, 18w-RA, abd-A, Abl, Acsl, Acsl-RA, ACSL1, Act5C, AdamTS-A, Adar, Adss, AGO1, AIMP1, Ak3, Akap200, Ald1, Alh, Alh-RI, Alhambra, Alp12, alpha-Est10, alphaTub84B, alt,
Amph, ana, AnxB11, aop, aos, apt, apt-RB, aqz, ara, aralar1, Arc1, Argk1, arm, Atg8a, atl, Atox1, ATP8A, Atpalpha, ATPsynC, aus, Axn, B4, bab2, Bacc, Baldspot,
bark, bbg, bbg-RC, Bcat, bcd, BcDNA.GH02712, BcDNA.GH05095, beat-IIIc, bel, betaCOP, betaTub60D, bi, bib, Bicra, blot, blot-RB, blot-RC, blow, blow-RA, blow-RB, bol, bru-2-RE, bru2, brwl, BTBD9,
btd, Btk, bun, by, C15, cad, Cad86C, CadN, Cam, CAP, caps, caup, Cbp20, cbt, Ccdc56, ced-6, Cftr, cg, cg-RF, CG10348, CG10365, CG11030, CG11034, CG11050, CG11352-RD,
CG11362, CG1142, CG1146, CG11658, CG11825, CG11873-RA, CG12054, CG12290, CG12768, CG12769, CG12769-RB, CG12772-RA, CG12828, CG12828-RA, CG12896, CG13004, CG13004-RA, CG13085, CG13252, CG13484, CG13501, CG13560, CG13560-RA, CG13631, CG13800-RA,
CG13893, CG13912, CG13917, CG13921, CG13921-RC, CG14053, CG14053-RA, CG14253, CG14434, CG14710, CG14755-RA, CG14903, CG14929-RA, CG14965, CG15404, CG15404-RA, CG15528, CG16936-RA, CG17078, CG17544, CG17646, CG17646-RA, CG17681, CG17681-RA, CG17746,
CG17834, CG17838-RE, CG17838-RF, CG18135, CG18135-RA, CG18135-RC, CG18135-RD, CG18766, CG1998, CG2310, CG2747, CG2865, CG2924, CG30089, CG3009, CG3036, CG30377, CG30377-RA, CG30389, CG30492, CG30492-RE, CG3097, CG31038, CG31038-RC, CG3104,
CG31279, CG31279-RB, CG31493, CG31522, CG31522-RD, CG3164, CG31705, CG31710, CG31763-RA, CG32043-RC, CG32264, CG32264-RB, CG32264-RE, CG32264-RF, CG32306-RD, CG32369, CG32549-RA, CG32782-RC, CG33144, CG33155, CG33170, CG33170-RA, CG33232-RA, CG33453, CG33474,
CG33474-RA, CG33484-RA, CG3358, CG33691-RB, CG34021, CG34021-RA, CG34136-RA, CG34299, CG34347, CG34371-RA, CG3626, CG3726, CG3829, CG3847, CG3918, CG3919, CG3961, CG4174, CG4199, CG42321-RH, CG42327, CG42340, CG42388-RF, CG42389-RG, CG42663,
CG42663-RB, CG4267, CG42747, CG42788, CG4286, CG43116, CG43293, CG43736, CG43954, CG44838, CG4496, CG46306, CG46310, CG46311, CG46314, CG4733, CG4970, CG5068, CG5087, CG5149, CG5180, CG5292, CG5569, CG5888, CG5953,
CG6006, CG6044, CG6094, CG6287, CG6329, CG6424, CG6685, CG6785, CG6959, CG6983, CG7029, CG7120, CG7156, CG7656, CG7985, CG7987, CG7991, CG8036, CG8180, CG8249, CG8281, CG8468, CG8500, CG9003, CG9171,
CG9331, CG9815, CG9921, CG9932, chas, CheB38c, chif, chn, cib, cic, cindr, ckn, Cln7, cnc, cno, cora, corto, Cpes, cpo, crc, CrebA, croc, crol, csw, ct,
Cul5, cv-2, cwo, CycB3, CycE, Cyt-b5, D, D19B, DAAM, Dab, dac, dally, dco, Df31, Dfd, Dgk, Dhit, Dic1, did, Diedel, Dif, dikar, disco-r, Dlg5, Dll,
DnaJ-H, DnaJ-H-RB, DNAlig3, dnc, DPCoAC, Dph4, Dr, Drat, Drgx, drk, drl, drm, Dronc, drongo, drongo-RC, drongo-RE, Dsp1, dsx, Duox, dve, Dyrk2, Dys, E(spl)m3-HLH, E(spl)m7-HLH, E(spl)mdelta-HLH,
E23, E2f1, E5, eas, east, east-RB, ebd1, ec, EcR, edl, eEF1alpha1, eff, egh, egl, Eglp4, egr, eIF2Bbeta, eIF2Bepsilon, Eip63E, Eip74EF, Eip75B, Eip78C, Eip93F, elav, elB,
Elp6, emc, EMC5, emp, ems, en, ena, erm, Ero1L, esc, Esyt2, Ets21C, Exn, ey, eyg, eyg-RA, fabp, Fas3, FASN1, Fatp1, Fatp3, fax, fbp, FER, Fer1HCH,
Fer1HCH-RB, Fer2LCH, Fkbp14, Fkbp59, Fmr1, fng, for, fray, Frl, fs(1)h, fs(1)N, ftz-f1, Fur1, fwd, fz, fz2, Gadd45, Galk, Galphai, Galphao, Gdap2, Gdh, GEFmeso, gish, GLaz,
GLaz-RA, glec, Gli, glob1, Glut4EF, Glyp, Got2, Got2-RA, Gpat4, Gpdh1, Grip, grn, gro, grp, Gs1, gsb, GstE12, GstS1, gudu, Gug, Gyc76C, Hakai, hang, Hex-A, HGTX,
hh, hid, HmgD, HmgZ, hoip, hppy, Hr3, Hr38, Hr4, Hsp22, Hsp70Ba, Hsp83, htl, ich, Idgf2, Indy, Inos, InR, IntS6, inv, Inx2, Inx3, IP3K1, IP3K1-RA, Ip6k,
Ir-RC, Irk1, Itpr, jar, Jasper, jigr1, jim, jing, jog-RB, jumu, Jupiter, jvl, kay, Kdm2, kek1, kek1-RA, ken, Klp98A, klu, kn, KP78a, KP78b, kra, kuz, L,
l(3)neo38, lab, lace, LanA, LanB2, Lar, larp, Lasp, lawc, lbe, lbl, lbm, lectin-22C, lilli, Lim1, loco, lola, lolal, Lrr47, M7BP, Mad, mam, mars, Mct1, Mef2,
Men, Men-b, Mes2, mfas, mfas-RG, mfas-RJ, mfas-RK, mfas-RO, mfr, MFS3, Mgat2, mib1, mid, milt, miple2, mld, mld-RA, Mmp2, Mnt, Mob2, Moe, mol, moody, MP1, Mpcp2,
mri, Mrp4, mRpL53, mRpS16, msi, msi-RB, msn, Msp300, MsrA, mtgo, mthl10, mthl5, MtnA, mtTFB1, mub, mura, mura-RC, Myc, Myo31DF, mys, N, NaCP60E, Nadk1a, NaPi-III, Ndf,
nebu, nej, nemy, noc, Nost, Not1, Not1-RE, Npc2a, nrm, nrv1, nsl1, Nt5b, Nt5c, Ntan1, NTPase, nub, nuf, nuf-RB, numb, Nup205, Nup58, Obp99b, oc, Ocrl, Oda,
ogre, olf413, opa, Optix, ORF1, otk, otk2, otp, p47, Pak, Pal1, PAN2, PAN3, par-1, Pax, Pax-RF, pbl, PCB, Pcyt1, Pde11, Pde8, Pdk1, pdm3, Pdp1, pes,
Pgant4, Pgant9, Pgk, ph-p, pico, Pino, pk, Pka-C1, Pkn, plum, pnr, pnt, polo, Polr1D, Poxm, prage, Prosap, Prps, Prx2, ps, ps-RK, Psc, pst, pst-RE, ptc,
Ptp99A, Ptx1, Pu, pum, px, px-RC, pxb, pyd, pyd-RJ, Rac2, Rack1, Rala, RapGAP1, ras, Ras64B, rau, Rbp6, rdx, red, Reg-5, Reph, Rgk1, Rgl, rgn, Rh5,
rhea, rhea-RA, rho, Rho1, RhoGAP71E, RhoL, rib, Rm62, rn, RnpS1, ro, robo2, rols, Rop, RpL13A, RpL22, RpL23A, RpL41, RpS19b, RpS21, RpS28a, RpS4, rst, Rtnl1, Rtnl1-RD,
Rubicon, salm, Samuel, Sar1, Sarm, sbb, SCaMC, scf, Scr, Scsalpha2, scyl, sd, sdk, sea, Sec63, SecS, sei, Sema1a, Sema5c, sens-2, Serinc, Set2, Sfp26Ad, Sfxn2, sgg,
shep, Shmt, shn, shn-RC, shot, Shrm, sick, side-V, sima, simj, Sin3A, skd, slp1, slv, sm, smal, SmD3, smg, smo, smp-30, Smyd4-3, SNF4Agamma, Snoo, Snoo-RD, Snp,
sns, sns-RA, Snx27, Snx3, Socs36E, sowah, Sox21b, SoxN, Spec2, spi, Spn43Aa, spri, Spt-I, spz, sr, SREBP, srp, ss, ssp3, stg, stwl, stx, Su(dx), Su(z)2, Sur-8,
sut1, Svil, svp, Swip-1, Syn2, Syn2-RE, syndapin, Syp, T48, tacc, tacc-RA, tacc-RE, tai, tai-RA, Tailor, Ten-a, Ten-m, TER94, Tet, tey, Tis11, tko, tkv, tkv-RA, tkv-RC,
Tl, Tlk, tlk-RC, Tm1, tmod, tmod-RA, tmod-RC, TMS1-RA, tna, tna-RB, Toll-7, Tollo, tow, toy, Tpi, Tpr2, Tpst, Traf4, Treh, Tret1-1, trol, Trp1, Trp1-RB, Tsp42Ef, Tsp66E,
tsr, ttk, tud, tun, tup, twi, twz, Ubc6, Ube4B, Ufd1, Ugalt, Ugt316A1, unc-5, UQCR-Q, ush, Usp10, Usp7, vg, Vha100-2, Vha13, Vha16-1, Vha55, Vps33B, Vrp1, Vrp1-RE,
Vsx1, Vsx2, wake, wb, wb-RB, wech, wg, whd, wit, wnd, Wsck, yki, yuri, Zasp52, zf30C, zfh2, zormin
